Compounds and their targets, DGIdb
Organism: Homo sapiens

PRX00933: HTR2C (TTD)
Benzazepine derivative 3: HTR2C (TTD)
Heteroaryl-azepine derivative 1: HTR2C (TTD)
Heteroaryl-azepine derivative 13: HTR2C (TTD)
Heteroaryl-azepine derivative 6: HTR2C (TTD)
Aryl piperazine derivative 10: HTR2C (TTD)
Aryl piperazine derivative 8: HTR2C (TTD)
Chromene derivative 1: HTR2C (TTD)
Heteroaryl-azepine derivative 11: HTR2C (TTD)
Heteroaryl-azepine derivative 12: HTR2C (TTD)
Heteroaryl-azepine derivative 15: HTR2C (TTD)
Heteroaryl-azepine derivative 5: HTR2C (TTD)
Tricyclic pyrrolidine derivative 1: HTR2C (TTD)
Tricyclic pyrrolidine derivative 2: HTR2C (TTD)
Benzazepine derivative 1: HTR2C (TTD)
Benzazepine derivative 4: HTR2C (TTD)
Benzazepine derivative 5: HTR2C (TTD)
Benzazepine derivative 6: HTR2C (TTD)
Heteroaryl-azepine derivative 10: HTR2C (TTD)
Heteroaryl-azepine derivative 3: HTR2C (TTD)
Heteroaryl-azepine derivative 8: HTR2C (TTD)
PMID26609882-Compound-58: HTR2C (TTD)
PMID26609882-Compound-83: HTR2C (TTD)
Tricyclic pyrrolidine derivative 3: HTR2C (TTD)
Tricyclic pyrrolidine derivative 4: HTR2C (TTD)
Benzazepine derivative 2: HTR2C (TTD)
Heteroaryl-azepine derivative 14: HTR2C (TTD)
Heteroaryl-azepine derivative 2: HTR2C (TTD)
Heteroaryl-azepine derivative 4: HTR2C (TTD)
Heteroaryl-azepine derivative 7: HTR2C (TTD)
Heteroaryl-azepine derivative 9: HTR2C (TTD)
PUERARIN: HTR2C (TTD); ESR1 (DTC); TRPV4 (activator; GuideToPharmacology)
ELTOPRAZINE: HTR2C (TTD); HTR1A (TTD); HTR1B (TTD)
VABICASERIN: HTR2C (TTD); HTR2B (TTD)
ATHX-105: HTR2C (TTD, TdgClinicalTrial)
LORCASERIN HYDROCHLORIDE: HTR2C (agonist; ChEMBL)
FENFLURAMINE HYDROCHLORIDE: HTR2C (agonist; ChEMBL); HTR1D (agonist; ChEMBL); SIGMAR1 (inhibitor; ChEMBL)
WAY-163909: HTR2C (agonist; GuideToPharmacology)
YM348: HTR2C (agonist; GuideToPharmacology)
RO 60-0175: HTR2C (agonist; GuideToPharmacology); HTR2A (agonist; GuideToPharmacology); HTR2B (agonist; GuideToPharmacology)
